PD180483
Homo sapiens, Probes & Drugs

Targets (11):
- CA: biochemical pActivity 5.6; cellular pActivity 5.6
- CA1 (carbonic anhydrase 1): biochemical pActivity 4.62
- CA12 (carbonic anhydrase 12): biochemical pActivity 7.24
- CA15: biochemical pActivity 5.16
- CA2 (carbonic anhydrase 2): biochemical pActivity 6.9
- CA5A (carbonic anhydrase 5A): biochemical pActivity 5.02
- CA5B (carbonic anhydrase 5B): biochemical pActivity 5.47
- CA6 (carbonic anhydrase 6): biochemical pActivity 5.96
- CA7 (carbonic anhydrase 7): biochemical pActivity 7.17
- CA9 (carbonic anhydrase 9): biochemical pActivity 6.75
- CYNT: biochemical pActivity 6.26
